PMC9414743-NIHMS1797327-supplement-8.xlsx-LNCaP LDN193189-LNCaP LDN Day7 UP
Homo sapiens, Enrichr library Rummagene signatures

Study: PMC9414743
Set type: gene sets mined from supplementary tables of open-access papers
Resource: https://rummagene.com/

Labelled up (75):
- PIGR (polymeric immunoglobulin receptor)
- TNFRSF19 (TNF receptor superfamily member 19)
- TIMP3 (TIMP metallopeptidase inhibitor 3)
- GAB3 (GRB2 associated binding protein 3)
- CERK (ceramide kinase)
- ITGAM (integrin subunit alpha M)
- TMEM200C (transmembrane protein 200C)
- PIPOX (pipecolic acid and sarcosine oxidase)
- TOX3 (TOX high mobility group box family member 3)
- SACS (sacsin molecular chaperone)
- GPR63 (G protein-coupled receptor 63)
- IRX5 (iroquois homeobox 5)
- SLC12A2 (solute carrier family 12 member 2)
- CREG2 (cellular repressor of E1A stimulated genes 2)
- ADGRB2 (adhesion G protein-coupled receptor B2)
- PAX1 (paired box 1)
- CTSS (cathepsin S)
- SNPH (syntaphilin)
- PCDHGB1 (protocadherin gamma subfamily B, 1)
- KITLG (KIT ligand)
- MDGA1 (MAM domain containing glycosylphosphatidylinositol anchor 1)
- OR51E1 (olfactory receptor family 51 subfamily E member 1)
- CHST2 (carbohydrate sulfotransferase 2)
- MAMLD1 (mastermind like domain containing 1)
- NIBAN1 (niban apoptosis regulator 1)
- LENEP (lens epithelial protein)
- C1QTNF9 (C1q and TNF related 9)
- FBXL7 (F-box and leucine rich repeat protein 7)
- PLCB4 (phospholipase C beta 4)
- AHRR (aryl hydrocarbon receptor repressor)
- PARP6 (poly(ADP-ribose) polymerase family member 6)
- SYT17 (synaptotagmin 17)
- HES6 (hes family bHLH transcription factor 6)
- TMEM138 (transmembrane protein 138)
- ADCY5 (adenylate cyclase 5)
- JAG1 (jagged canonical Notch ligand 1)
- PLK2 (polo like kinase 2)
- DUSP4 (dual specificity phosphatase 4)
- SOCS2 (suppressor of cytokine signaling 2)
- DNAH5 (dynein axonemal heavy chain 5)
- NUDT4 (nudix hydrolase 4)
- SLC22A10 (solute carrier family 22 member 10 (gene/pseudogene))
- SLC22A25 (solute carrier family 22 member 25)
- NTS (neurotensin)
- NRP1 (neuropilin 1)
- SPTLC3 (serine palmitoyltransferase long chain base subunit 3)
- C1QTNF9B (C1q and TNF related 9B)
- SYN3 (synapsin III)
- HTR6 (5-hydroxytryptamine receptor 6)
- HTRA1 (HtrA serine peptidase 1)
- SLC22A9 (solute carrier family 22 member 9)
- LCN2 (lipocalin 2)
- REPS2 (RALBP1 associated Eps domain containing 2)
- IRX3 (iroquois homeobox 3)
- RAMP1 (receptor activity modifying protein 1)
- SDCBP2 (syndecan binding protein 2)
- KLF8 (KLF transcription factor 8)
- HOXC4 (homeobox C4)
- NRXN1 (neurexin 1)
- CCL2 (C-C motif chemokine ligand 2)
- FAM13A (family with sequence similarity 13 member A)
- TSHZ2 (teashirt zinc finger homeobox 2)
- MYLK (myosin light chain kinase)
- COXFA4L2 (cytochrome c oxidase hypoxia associated subunit FA4L2)
- MAB21L4 (mab-21 like 4)
- KCND3 (potassium voltage-gated channel subfamily D member 3)
- NRIP1 (nuclear receptor interacting protein 1)
- MIPEP (mitochondrial intermediate peptidase)
- CACNA1C (calcium voltage-gated channel subunit alpha1 C)
- MCTP1 (multiple C2 and transmembrane domain containing 1)
- GCLC (glutamate-cysteine ligase catalytic subunit)
- TMEM74B (transmembrane protein 74B)
- CNKSR3 (CNKSR family member 3)
- CYB561A3 (cytochrome b561 family member A3)
- MICAL2 (microtubule associated monooxygenase, calponin and LIM domain containing 2)
